# xeroderma pigmentosum

Organism: Mus musculus
Source: Alliance of Genome Resources disease annotations
Evidence codes: IEA electronic annotation; TAS traceable author statement

A syndrome that is characterized by a deficiency in the ability to repair ultraviolet damage that has material basis in autosomal recessive inheritance of DNA repair.

Associated genes (10):
- Ercc2 (excision repair cross-complementing rodent repair deficiency, complementation group 2): implicated via orthology, IEA based on ERCC2 (Hsa), RAD3 (Sce), Xpd (Dme)
- Ercc4 (excision repair cross-complementing rodent repair deficiency, complementation group 4): implicated via orthology, IEA based on ERCC4 (Hsa), xpf-1 (Cel)
- Terf2 (telomeric repeat binding factor 2): implicated, TAS (Tg(KRT5-Terf2)PMBlas) PMID:16142233; TAS (Tg(KRT5-Terf2)POBlas) PMID:16142233
- Ddb1 (damage specific DNA binding protein 1): implicated via orthology, IEA based on ddb-1 (Cel)
- Ercc5 (excision repair cross-complementing rodent repair deficiency, complementation group 5): implicated via orthology, IEA based on RAD2 (Sce), xpg-1 (Cel)
- Ddb2 (damage specific DNA binding protein 2): implicated via orthology, IEA based on DDB2 (Hsa)
- Polh (polymerase (DNA directed), eta (RAD 30 related)): implicated via orthology, IEA based on PolH (Dme), RAD30 (Sce)
- Xpc (xeroderma pigmentosum, complementation group C): implicated via orthology, IEA based on RAD4 (Sce), XPC (Hsa), xpc-1 (Cel)
- Ercc3 (excision repair cross-complementing rodent repair deficiency, complementation group 3): implicated via orthology, IEA based on ERCC3 (Hsa), SSL2 (Sce), hay (Dme)
- Xpa (xeroderma pigmentosum, complementation group A): implicated via orthology, IEA based on XPA (Hsa), xpa-1 (Cel)

Further genes annotated to more specific terms (2):
Ercc1, Ercc6

Identifier: DOID:0050427
Synonyms: Kaposi's disease; Kaposi disease
Parent terms: is a autosomal recessive disease; is a pre-malignant neoplasm; is a pigmentation disease; is a syndrome; is a photosensitivity disease; is a Skin Abnormalities; is a Genetic Skin Diseases; is a DNA Repair-Deficiency Disorders
Child terms with annotated genes: XFE progeroid syndrome (2); xeroderma pigmentosum group A (2); xeroderma pigmentosum group C (1); xeroderma pigmentosum group D (1); xeroderma pigmentosum group E (1); xeroderma pigmentosum variant type (1); xeroderma pigmentosum group F (1); xeroderma pigmentosum group G (1); xeroderma pigmentosum group B (1); De Sanctis-Cacchione syndrome (1)
